negative regulation of nodal signaling pathway
Macaca mulatta, Gene Ontology annotations

Any process that stops, prevents or reduces the frequency, rate or extent of nodal signaling pathway.

Identifier: GO:1900108
Synonyms: down regulation of nodal signaling; down regulation of nodal signaling pathway; down-regulation of nodal signaling; down-regulation of nodal signaling pathway; downregulation of nodal signaling; downregulation of nodal signaling pathway
Parent terms: is a negative regulation of activin receptor signaling pathway; is a regulation of nodal signaling pathway
Regulates: negatively regulates nodal signaling pathway
Aspect: biological process
Evidence codes: IBA biological aspect of ancestor

Genes annotated directly (2):
- CER1 (cerberus 1, DAN family BMP antagonist): involved in, IBA
- DACT2 (dishevelled binding antagonist of beta catenin 2): involved in, IBA
